GO term: structural molecule activity
Species: Arabidopsis thaliana
Database: Gene Ontology annotations
Description: The action of a molecule that contributes to the structural integrity of a complex.
Identifier: GO:0005198
Parent terms: is a molecular_function
Child terms with annotated genes: structural constituent of ribosome (417); structural constituent of cell wall (32); structural constituent of cytoskeleton (34); extracellular matrix structural constituent (1); structural constituent of nuclear pore (20); structural constituent of chromatin (55); protein complex scaffold activity (10)
Aspect: molecular function
Further genes annotated only to more specific terms: 567
Evidence codes: IBA biological aspect of ancestor; IEA electronic annotation; ISS sequence or structural similarity; TAS traceable author statement

Genes annotated directly (10):
- AT2G30050 (transducin family protein / WD-40 repeat family protein): enables, IEA; IBA
- AT3G01340 (Transducin/WD40 repeat-like superfamily protein): enables, IEA; IBA
- ISU1 (SufE/NifU family protein): enables, ISS PMID:15792798
- ISU2 (ISCU-like 2): enables, ISS PMID:15792798
- ISU3 (ISCU-like 3): enables, ISS PMID:15792798
- NFU1 (NFU domain protein 1): enables, TAS PMID:12553879; IEA
- NFU2 (NIFU-like protein 2): enables, TAS PMID:12553879; IEA
- NFU3 (NFU domain protein 3): enables, TAS PMID:12553879; IEA
- NFU4 (NFU domain protein 4): enables, TAS PMID:12553879; IEA
- NFU5 (NFU domain protein 5): enables, TAS PMID:12553879; IEA

Genes annotated directly: enables, IBA (9):
- AT1G18830 (Transducin/WD40 repeat-like superfamily protein)
- AT3G12850 (COP9 signalosome complex-related / CSN complex-like protein)
- AT3G63460 (transducin family protein / WD-40 repeat family protein)
- AT4G19006 (Proteasome component (PCI) domain protein)
- AT4G24820 (26S proteasome regulatory subunit Rpn7)
- AT5G45620 (Proteasome component (PCI) domain protein)
- ATS9 (non-ATPase subunit 9)
- FUS6 (COP9 signalosome complex subunit 1)
- VPS25 (E2F/DP family winged-helix DNA-binding domain-containing protein)

Genes annotated directly: enables, IEA (16):
- AT1G30630 (Coatomer epsilon subunit)
- AT1G52360 (Coatomer, beta' subunit)
- AT1G62020 (Coatomer, alpha subunit)
- AT1G79990 (coatomer subunit beta-2)
- AT2G20760 (Clathrin light chain protein)
- AT2G21390 (Coatomer, alpha subunit)
- AT2G34840 (Coatomer epsilon subunit)
- AT3G08530 (Clathrin, heavy chain)
- AT3G11130 (Clathrin, heavy chain)
- AT3G15980 (Coatomer, beta' subunit)
- AT3G51890 (Clathrin light chain protein)
- AT4G31480 (Coatomer, beta subunit)
- AT4G31490 (Coatomer, beta subunit)
- AT4G34450 (coatomer gamma-2 subunit, putative / gamma-2 coat protein, putative / gamma-2 COP)
- CLC2 (Clathrin light chain protein)
- SEH1H (Transducin/WD40 repeat-like superfamily protein)
